# MP_INCREASED_CXCL10_LEVEL

Organism: Mus musculus
Source: MSigDB 2026.2.Mm, Mammalian Phenotype Ontology

increase in the amount of CXCL10 protein, a pro-inflammatory cytokine that is secreted by a wide range of cell types in response to interferon-gamma, and produces its effects by binding to the cell surface chemokine receptor CXCR3

Members (6):
Aire, Asah1, Sros1, Cav1, Pld4, Adar

Exact source: MP:0031226
